Organism: Homo sapiens
Source: Harmonizome dataset GO Biological Process Annotations
Set type: biological process
Association: gene-biological process associations from curated gene annotations
Measurement: association by literature curation

Genes (23):
- TGFB1 (transforming growth factor beta 1)
- TGFBR1 (transforming growth factor beta receptor 1)
- PTCH1 (patched 1)
- TGFBR2 (transforming growth factor beta receptor 2)
- INHBA (inhibin subunit beta A)
- MLC1 (modulator of VRAC current 1)
- AACS (acetoacetyl-CoA synthetase)
- PMVK (phosphomevalonate kinase)
- CYP7A1 (cytochrome P450 family 7 subfamily A member 1)
- LRP6 (LDL receptor related protein 6)
- DYNAP (dynactin associated protein)
- RORC (RAR related orphan receptor C)
- ABCA1 (ATP binding cassette subfamily A member 1)
- OSBPL7 (oxysterol binding protein like 7)
- SMO (smoothened, frizzled class receptor)
- SMAD2 (SMAD family member 2)
- APOE (apolipoprotein E)
- CCR5 (C-C motif chemokine receptor 5)
- CCL3 (C-C motif chemokine ligand 3)
- LRP8 (LDL receptor related protein 8)
- GPLD1 (glycosylphosphatidylinositol specific phospholipase D1)
- HMGCS1 (3-hydroxy-3-methylglutaryl-CoA synthase 1)
- RORA (RAR related orphan receptor A)

Set: response to sterol
Any process that results in a change in state or activity of a cell or an organism (in terms of movement, secretion, enzyme production, gene expression, etc.) as a result of a sterol stimulus. (Gene Ontology, GO_0036314)
Link: http://amigo.geneontology.org/amigo/term/GO:0036314
